Organism: Homo sapiens
Source: Enrichr library Rare Diseases AutoRIF Gene Lists
Set type: genes associated with a disease
Resource: https://amp.pharm.mssm.edu/geneshot/

Genes (19):
IMMP2L NOS1 PRKN TF HFE MAP2K5 UTRN MPHOSPH6 PTPRD MPG MBP GRM5 SKOR1 AUTS2 TMPRSS6 TOX3 MEIS1 BTBD9 CNTNAP2

Set: Restless legs syndrome susceptibility to 6
